# Medial amygdalar nucleus, anteroventral part

Organism: Mus musculus
Source: Enrichr library Allen Brain Atlas
Set type: genes expressed above or below the brain average in a brain structure
Resource: http://www.brain-map.org/

Up-regulated or higher (301):
Cd3e Tlx1 Pde6a Hand1 Pard6g Eef2kmt Ccl4 Slc25a43 Ccrl2 N4bp2 Lck Ptger4 Wnt2 Grap2 Ubxn2a Mtmr10 Smpd4 Crtap Kcnq1 Mep1a Ffar2 Pcdh18 Gnat2 Bcl2l12 Kcnj16
Cer1 Ralgps2 Cabyr Gba1 Laptm5 N4bp1 Ccin Cbx5 C4ORF26 Il17d Eif4a3 Fgf23 Crabp2 Matn1 Ifi35 Pold2 Pnck Eras Cdrt4 Lenep Ttc38 Hspa1l Or2v2 Slc22a12 Rgr
Ormdl1 Artn Amigo3 Noxa1 Bub1 Pcdhb14 Clec7a Mogat2 Nudt7 E2f2 Stat5b Trim28 Alx3 Hook3 Mael Cdk20 Cckar C17ORF50 Nlrc3 Enam Arhgap28 Mcm4 Tgs1 C6ORF211 Rnf183
Tox3 Btn2a2 Mfng Sema4d Ifitm3 Slc18a1 Pou2af1 Elof1 Lmbr1l Fli1 Slc25a22 Slc45a2 Casr Opn1mw Cmtm4 Ttk Adcy6 Rhbg Aldh16a1 Lat Hoxa9 Spink1 Boll Mical2 Bloc1s1
Il2rg Mgst2 Ccdc42 Chad Tram2 Adcy4 Prkcz Trim24 Slc25a32 Mov10 Slc34a2 Gja5 C19ORF25 Or2t6 Arsi Pglyrp3 Ears2 Scp2 Slc22a13 Entr1 Pbld1 Slc16a14 Tmprss11a Hinfp Gcgr
Sox17 Antxr2 Clec1a Gch1 Lrr1 Cbr3 Crlf2 Aldh1l2 Lrba Rbbp6 Tent4b Gnaz Slc12a3 Serping1 Lman1l Dsg1a Adam7 Lmo2 Pip5k1b Ildr1 Sun5 Nup35 Gp1bb Erlin1 Tmprss11d
Ripor3 Cimap1c Dnajc16 Lmtk3 Wnt1 Eif4enif1 Epx Plxnc1 Trib3 Zbtb7c Pla2g4a Slc13a5 Ankmy2 Wtip Marcksl1 Fanci Prr15l Nle1 Abtb1 Nrap Riok1 Slc44a4 Hmg20b Esyt3 Rab27a
Snx20 Abcg2 Pxn Spon2 Lsm12 Tmlhe Flt3l Clec11a Macrod1 Kcne4 Klhl10 Xpnpep2 ZNF14 Prkg1 Zbtb12 Mmp28 Bcl9l Ccnb1 Pde6h Rspo3 Slpi SLC22A24 Gngt2 Armc7 Wbp4
Oma1 Amhr2 Fbxo8 Peli2 Pign Ccdc122 Chek1 Frrs1 Aurkb Cdh16 Runx1t1 Gmds Magt1 Slc44a3 Has1 Commd5 Zswim3 ZNF226 Zscan21 FAM90A1 Tasp1 Cd38 Klhl5 Slc43a1 Lrrc18
Klk5 Catsper3 Aldh3b1 Foxl1 Tmem186 Ctrl Myom1 Lime1 Trhr Slamf9 Mrgprx2 Rnpepl1 Eps8l1 Cops8 Vrk2 Nup43 Glra3 Tmem82 Ube2t Nup160 Pik3c2a Kprp Spem1 Il25 Rcl1
Bambi Klhl31 Acvr2a Sycn Haus4 Sft2d2 Pck1 Npy2r Gpc6 Scn5a Cspg4 Pnlip Nme3 Zfp770 Dpm3 Nsun3 Adcy5 Iapp Lgals4 Gja3 Irf7 Emp3 Tmc4 Lrrc69 Pah
Abcb11 Adamts13 Prss21 Lypd3 TTC30A Cd163 Kif18a Aldh18a1 Sfxn1 Six1 Acot8 Tsga10ip Meltf Fcgr2b Tram1l1 Mageb16 Zfp354a Fat4 Vil1 Tmc6 VN1R4 Unc119b Pak3 Lox Spint1
Tekt3

Down-regulated or lower (300):
Map3k8, Vps36, Atp5f1a, Tspan11, Cacng7, Gga3, Septin7, Osbpl1a, Bach2, Adap1, Cox7b, Slc36a1, Pmm2, Dnhd1, Tubb2b, Gab1, Exoc6b, Acad9, Stk38l, Prkar1b, Cops3, Cops6, Nme2, Psmd13, Stxbp3,
Mul1, Rps20, Hcn4, Grina, Dhx35, Asb13, Atg3, Sgo2a, Mbd5, Ptp4a3, Faf2, Haus2, Cdan1, Nsmce2, Ruvbl2, Psat1, Paqr8, Dhdds, Grm6, Rnf103, Cct6a, Eogt, Chchd10, Slc22a23, Arhgef15,
Frmd5, KIAA1244, Pptc7, Marchf11, Pcid2, Tbcd, Flywch2, Ppa1, Plekhg3, Kif13a, Slc22a3, Cox5a, Map4k4, Acly, Hspa8, Chat, Fn3k, Spop, Edn1, Cd207, Ralb, Rpl15, Adipor2, Brd7, Cldn11,
Ogfod2, Mospd2, Tpi1, Phb1, Frmd4b, Zfp354b, Fbxw5, Map3k4, Sec24a, Brsk2, Pkd1, Inpp5j, Ehmt1, Miga1, Snrpd3, Dok1, Ephb1, Kcp, Fto, Idh3g, Pcgf2, Gp9, Zbtb4, Castor2, Dcaf8,
Apobr, Msh5, Inpp5a, Actr1a, Auh, Fryl, Cct6b, Dph3, Pcgf3, Zfp687, Smad1, Fsd1, Tmem74, Slc72a1, Rufy2, Gpx4, Nat8l, Ltc4s, Ints12, Mtrr, Urgcp, Neu1, Bcas3, Pnliprp1, Sytl2,
Iars2, Tmem33, KIAA1751, Myh10, Timm23, Trmt112, Ugcg, Stx6, Slc25a39, Cops5, Umodl1, Paqr5, Gnb3, Zfp30, RPS4Y1, Sik3, Ano10, Opalin, Itfg2, Tnfsf14, Med18, Acss2, Urod, Fsip2, Dpysl2,
Lamtor2, Fam193a, Stard5, Plxnb3, Ddx27, Dipk1b, Grem1, Mdh2, Cd248, Opa1, Plcxd2, Iah1, Zmat4, Cpsf2, Tufm, Ankrd34b, Ddx1, Ergic2, C9ORF116, Nr1i2, Stip1, Sgk1, Ndufc1, Suclg1, Kat5,
Nfasc, Dstn, Veph1, Coxfa4, Slc25a17, Teddm1a, Tsga10, Cplx1, Adprh, Pdcl3, Cish, Clic4, Lsm10, Pnn, Sf3b2, Eno2, Usp8, Kif5c, Psmg1, Fnip2, Eif2b5, Trnp1, Ptchd1, Rhoa, Snph,
Immt, C17ORF89, Dedd2, Phlpp1, TNFRSF10A, Timm13, Plekha7, Pde8a, Qdpr, Daxx, Aard, Acbd4, C14ORF166, Ttll1, Ube2v2, Oit3, Dmac2l, Ddit3, Mypop, Depdc5, Larp4, Pik3ca, Prkra, Txndc17, C9orf72,
Zdhhc9, Nap1l4, Klhdc8a, Ndufb5, Fbxl17, Mrpl47, Jrkl, Maea, Serinc4, Kif7, Slc24a2, Mrs2, Gpr158, Sod1, Cntnap1, Lypla1, Llgl1, Unc5b, Hecw2, Srrm4, Nsfl1c, Antkmt, Serac1, Mrps15, Mrpl34,
Ccndbp1, Psmb1, Cep164, Mag, Ndufa7, Aldoa, Bysl, Oxsr1, Eif4a2, Cadps, Bphl, Plcl1, Best1, Phkg2, Bcar1, Cxcl3, Hdx, Rab31, Eid1, Pcm1, St8sia1, Dnmt3a, Gcn1, Vps72, Acsl3,
Amigo1, Ivd, Mtrex, Gpbp1l1, Snx32, Fgf18, Acp6, Ckap5, Ogg1, Agrn, Pm20d1, Snapin, Lgi3, Lnpep, Kcnk7, Fbxo33, Zswim5, Kif3c, Zfp2, Pgk1, Eif4e2, Etfb, Sdcbp, Drg1, Pitrm1
